Set: AXIN missense mutants destabilize the destruction complex
Species: Homo sapiens
Database: Harmonizome dataset Reactome Pathways 2014
Link: http://www.reactome.org/PathwayBrowser/#/R-HSA-5467340
Set type: pathway

Genes (82):
AMER1, APC, AXIN1, AXIN2, BTRC, CSNK1A1, CTBP1, CTBP2, CTNNB1, CUL1, FRAT1, FRAT2, GSK3B, HDAC1, LEF1, PPP2CA, PPP2CB, PPP2R1A, PPP2R1B, PPP2R5A, PPP2R5B, PPP2R5C, PPP2R5D, PPP2R5E, PSMA1,
PSMA2, PSMA3, PSMA4, PSMA5, PSMA6, PSMA7, PSMA8, PSMB1, PSMB10, PSMB11, PSMB2, PSMB3, PSMB4, PSMB5, PSMB6, PSMB7, PSMB8, PSMB9, PSMC1, PSMC2, PSMC3, PSMC4, PSMC5, PSMC6, PSMD1,
PSMD10, PSMD11, PSMD12, PSMD13, PSMD14, PSMD2, PSMD3, PSMD4, PSMD5, PSMD6, PSMD7, PSMD8, PSMD9, PSME1, PSME2, PSME3, PSME4, PSMF1, RBX1, RPS27A, SKP1, TCF7, TCF7L1, TCF7L2, TLE1,
TLE2, TLE3, TLE4, TLE5, UBA52, UBB, UBC
